CATARACT, AUTOSOMAL DOMINANT
Homo sapiens, DisGeNET, all sources

UMLS: C1858679
Class: Disease or Syndrome

Score 0.3 or more (4):
CRYAA, CRYGC, CRYGD, PITX3

Score 0.1 to 0.3 (1):
- LOC102724652 (crystallin alpha A2)

Score below 0.1, mostly text-mined (9):
CRYBB2 GJA8 CRYGS GJA3 STS CRYBB1 MIP BFSP2 PANK4
